Organism: Homo sapiens
Source: Gene Ontology annotations
Aspect: molecular function
Evidence codes: IDA direct assay

Genes annotated directly (1):
- ARRDC3 (arrestin domain containing 3): enables, IDA PMID:21982743

GO term: beta-3 adrenergic receptor binding
Binding to a beta-3 adrenergic receptor.
Identifier: GO:0031699
Parent terms: is a adrenergic receptor binding
